Organism: Mus musculus
Source: miEAA, GO Annotations indirect mature

microRNAs (3):
- mmu-miR-26a-5p
- mmu-miR-34b-5p
- mmu-miR-425-5p

microRNA set: negative regulation of zinc ion transmembrane import (GO:0071584)
